Gene list: fingerprint
Species: Homo sapiens
Database: Harmonizome dataset GeneRIF Biological Term Annotations
Set type: biological term
Association: gene-biological term associations from literature-supported statements describing functions of genes
Measurement: association by literature curation

Genes (7):
SRF, CD34, ITGAE, DAPK1, CD8A, TP53, FH
